Organism: Homo sapiens
Source: Harmonizome dataset DISEASES Experimental Gene-Disease Association Evidence Scores 2025
Set type: disease
Association: gene-disease associations by integrating evidence from experimental studies
Measurement: genetic association by data aggregation from genome-wide association and other genetic association studies

Genes (114):
- IL36R (interleukin 36 receptor)
- IL33R (interleukin 33 receptor)
- IL18R1 (interleukin 18 receptor 1)
- SMAD3 (SMAD family member 3)
- AAGAB (alpha and gamma adaptin binding protein)
- SLC22A5 (solute carrier family 22 member 5)
- IRF1 (interferon regulatory factor 1)
- IL5 (interleukin 5)
- HLA-DRB1 (major histocompatibility complex, class II, DR beta 1)
- HLA-DQA1 (major histocompatibility complex, class II, DQ alpha 1)
- LRP1 (LDL receptor related protein 1)
- TAC3 (tachykinin precursor 3)
- NEMP1 (nuclear envelope integral membrane protein 1)
- NAB2 (NGFI-A binding protein 2)
- STAT6 (signal transducer and activator of transcription 6)
- MYO1A (myosin IA)
- CLEC16A (C-type lectin domain containing 16A)
- IL33 (interleukin 33)
- ING5 (inhibitor of growth family member 5)
- DTYMK (deoxythymidylate kinase)
- NEU4 (neuraminidase 4)
- GAL3ST2 (galactose-3-O-sulfotransferase 2)
- PDCD1 (programmed cell death 1)
- D2HGDH (D-2-hydroxyglutarate dehydrogenase)
- ATG4B (autophagy related 4B cysteine peptidase)
- TSLP (thymic stromal lymphopoietin)
- WDR36 (WD repeat domain 36)
- HLA-C (major histocompatibility complex, class I, C)
- HLA-B (major histocompatibility complex, class I, B)
- ENDOU (endonuclease, poly(U) specific)
- HDAC7 (histone deacetylase 7)
- RAPGEF3 (Rap guanine nucleotide exchange factor 3)
- SLC48A1 (solute carrier family 48 member 1)
- ZBTB39 (zinc finger and BTB domain containing 39)
- ACKR5 (atypical chemokine receptor 5)
- BACH2 (BACH transcriptional regulator 2)
- TMEM258 (transmembrane protein 258)
- FADS3 (fatty acid desaturase 3)
- FADS1 (fatty acid desaturase 1)
- FADS2 (fatty acid desaturase 2)
- FEN1 (flap structure-specific endonuclease 1)
- MYRF (myelin regulatory factor)
- SLC22A4 (solute carrier family 22 member 4)
- MUC5B (mucin 5B, oligomeric mucus/gel-forming)
- MUC5AC (mucin 5AC, oligomeric mucus/gel-forming)
- RPAP3 (RNA polymerase II associated protein 3)
- PTPRC (protein tyrosine phosphatase receptor type C)
- ATP6V1G3 (ATPase H+ transporting V1 subunit G3)
- RUNX1 (RUNX family transcription factor 1)
- CCR4 (C-C motif chemokine receptor 4)
- CRTAP (cartilage associated protein)
- TMPPE (transmembrane protein with metallophosphoesterase domain)
- GLB1 (galactosidase beta 1)
- IL18RAP (interleukin 18 receptor accessory protein)
- IQCH (IQ motif containing H)
- SPRY4 (sprouty RTK signaling antagonist 4)
- GNPDA1 (glucosamine-6-phosphate deaminase 1)
- NDFIP1 (Nedd4 family interacting protein 1)
- PFKFB3 (6-phosphofructo-2-kinase/fructose-2,6-biphosphatase 3)
- IL2RA (interleukin 2 receptor subunit alpha)
- RBM17 (RNA binding motif protein 17)
- IL15RA (interleukin 15 receptor subunit alpha)
- RORA (RAR related orphan receptor A)
- IL4R (interleukin 4 receptor)
- IL21R (interleukin 21 receptor)
- NSMCE1 (NSE1 component of SMC5/6 complex)
- DAGLA (diacylglycerol lipase alpha)
- CD247 (CD247 molecule)
- CREG1 (cellular repressor of E1A stimulated genes 1)
- POU2F1 (POU class 2 homeobox 1)
- HLA-DQA2 (major histocompatibility complex, class II, DQ alpha 2)
- IL2 (interleukin 2)
- HLA-DQB2 (major histocompatibility complex, class II, DQ beta 2)
- ADAD1 (adenosine deaminase domain containing 1)
- TFRC (transferrin receptor)
- LRRC32 (leucine rich repeat containing 32)
- GATA3 (GATA binding protein 3)
- EMSY (EMSY transcriptional repressor, BRCA2 interacting)
- TAF3 (TATA-box binding protein associated factor 3)
- IL1R1 (interleukin 1 receptor type 1)
- COG6 (component of oligomeric golgi complex 6)
- BEST1 (bestrophin 1)
- FTH1 (ferritin heavy chain 1)
- RAB3IL1 (RAB3A interacting protein like 1)
- WDR88 (WD repeat domain 88)
- SLC7A10 (solute carrier family 7 member 10)
- LRP3 (LDL receptor related protein 3)
- CEBPA (CCAAT enhancer binding protein alpha)
- RANBP6 (RAN binding protein 6)
- ZBTB10 (zinc finger and BTB domain containing 10)
- UGT3A1 (UDP glycosyltransferase family 3 member A1)
- SPEF2 (sperm flagellar and cilia associated 2)
- CAPSL (calcyphosine like)
- IL7R (interleukin 7 receptor)
- SUOX (sulfite oxidase)
- ESYT1 (extended synaptotagmin 1)
- IKZF4 (IKAROS family zinc finger 4)
- PMEL (premelanosome protein)
- RPL41 (ribosomal protein L41)
- ZC3H10 (zinc finger CCCH-type containing 10)
- ERBB3 (erb-b2 receptor tyrosine kinase 3)
- RPS26 (ribosomal protein S26)
- RAB5B (RAB5B, member RAS oncogene family)
- PA2G4 (proliferation-associated 2G4)
- CDK2 (cyclin dependent kinase 2)
- MYL6B (myosin light chain 6B)
- UBAC2 (UBA domain containing 2)
- TM9SF2 (transmembrane 9 superfamily member 2)
- PPP2R1B (protein phosphatase 2 scaffold subunit Abeta)
- BTG4 (BTG anti-proliferation factor 4)
- SIK2 (salt inducible kinase 2)
- LAYN (layilin)
- MUC6 (mucin 6, oligomeric mucus/gel-forming (gene/pseudogene))
- ZNF652 (zinc finger protein 652)

Gene set: Asthma
A chronic respiratory disease manifested as difficulty breathing due to the narrowing of bronchial passageways.. Tendency of the smooth muscle of the tracheobronchial tree to contract more intensely in response to a given stimulus than it does in the response seen in normal individuals. This condition is present in virtually all symptomatic patients with asthma. The most prominent manifestation of this smooth muscle contraction is a decrease in airway caliber that can be readily measured in the pulmonary function laboratory.|A form of bronchial disorder with three distinct components: airway hyper-responsiveness (RESPIRATORY HYPERSENSITIVITY), airway INFLAMMATION, and intermittent AIRWAY OBSTRUCTION. It is characterized by spasmodic contraction of airway smooth muscle, WHEEZING, and dyspnea (DYSPNEA, PAROXYSMAL).|A bronchial disease that is characterized by chronic inflammation and narrowing of the airways, which is caused by a combination of environmental and genetic factors resulting in recurring periods of wheezing (a whistling sound while breathing), chest tightness, shortness of breath, mucus production and coughing. The symptoms appear due to a variety of triggers such as allergens, irritants, respiratory infections, weather changes, excercise, stress, reflux disease, medications, foods and emotional anxiety. (Experimental Factor Ontology, EFO_0000270)
